Gene set: GOBP_NUCLEOSIDE_METABOLIC_PROCESS
Species: Homo sapiens
Database: MSigDB 2026.2.Hs, GO biological process
Description: nucleoside metabolic process
Exact source: GO:0009116

Members (49):
- ACP3 (acid phosphatase 3)
- ADA (adenosine deaminase)
- ADA2 (adenosine deaminase 2)
- ADI1 (acireductone dioxygenase 1)
- ADK (adenosine kinase)
- AHCY (adenosylhomocysteinase)
- AHCYL1 (adenosylhomocysteinase like 1)
- AHCYL2 (adenosylhomocysteinase like 2)
- APIP (APAF1 interacting protein)
- BLOC1S6 (biogenesis of lysosomal organelles complex 1 subunit 6)
- CAD (carbamoyl-phosphate synthetase 2, aspartate transcarbamylase, and dihydroorotase)
- CDA (cytidine deaminase)
- DCTD (dCMP deaminase)
- DERA (deoxyribose-phosphate aldolase)
- DGUOK (deoxyguanosine kinase)
- DHFR2 (dihydrofolate reductase 2)
- DNPH1 (2'-deoxynucleoside 5'-phosphate N-hydrolase 1)
- DTYMK (deoxythymidylate kinase)
- ENOPH1 (enolase-phosphatase 1)
- ENPP4 (ectonucleotide pyrophosphatase/phosphodiesterase 4)
- ERH (ERH mRNA splicing and mitosis factor)
- GDA (guanine deaminase)
- GNMT (glycine N-methyltransferase)
- HPRT1 (hypoxanthine phosphoribosyltransferase 1)
- MACROD1 (mono-ADP ribosylhydrolase 1)
- MACROD2 (mono-ADP ribosylhydrolase 2)
- MAPDA (N6-Methyl-AMP deaminase)
- MRI1 (methylthioribose-1-phosphate isomerase 1)
- MTAP (methylthioadenosine phosphorylase)
- MTRR (5-methyltetrahydrofolate-homocysteine methyltransferase reductase)
- NME4 (NME/NM23 nucleoside diphosphate kinase 4)
- NME5 (NME/NM23 family member 5)
- NT5C1A (5'-nucleotidase, cytosolic IA)
- NT5C1B (5'-nucleotidase, cytosolic IB)
- NT5C3A (5'-nucleotidase, cytosolic IIIA)
- NUDT1 (nudix hydrolase 1)
- OARD1 (O-acyl-ADP-ribose deacylase 1)
- PGM2 (phosphoglucomutase 2)
- PNP (purine nucleoside phosphorylase)
- PRTFDC1 (phosphoribosyl transferase domain containing 1)
- QNG1 (Q-nucleotide N-glycosylase 1)
- TK1 (thymidine kinase 1)
- TK2 (thymidine kinase 2)
- TYMP (thymidine phosphorylase)
- UCKL1 (uridine-cytidine kinase 1 like 1)
- UPB1 (beta-ureidopropionase 1)
- UPP1 (uridine phosphorylase 1)
- UPP2 (uridine phosphorylase 2)
- XDH (xanthine dehydrogenase)
